Organism: Xenopus laevis
Source: Gene Ontology annotations
Aspect: biological process
Evidence codes: IDA direct assay; ISS sequence or structural similarity

Genes annotated directly (2):
- dyrk1a.S (dual specificity tyrosine-(Y)-phosphorylation regulated kinase 1A S homeolog): acts upstream of or within, ISS
- wee2.L (WEE2 oocyte meiosis inhibiting kinase L homeolog): acts upstream of or within, IDA PMID:15583029

GO term: peptidyl-tyrosine phosphorylation
The phosphorylation of peptidyl-tyrosine to form peptidyl-O4'-phospho-L-tyrosine.
Identifier: GO:0018108
Parent terms: is a protein phosphorylation
